Transcription factor: ZNF783 (zinc finger protein 783)
Species: Homo sapiens
Database: ChEA3 tissue library, brain
Content: genes co-expressed with the factor in samples of this tissue

Co-expressed genes (300):
UPK3BP1, CTD-2555K7.1, LIPT1P1, TCF3P1, BSNDP1, RP11-87N24.1, RP11-163O19.1, REXO1L10P, DGAT2L7P, TAAR6, RP11-542E6.3, PTPN3, RP5-1106H14.1, CTD-2503O16.1, RP13-16H11.9, CTD-2325K12.1, POTEA, HMGB1P7, RP3-340H11.2, VWC2L, RP11-404K5.1, TCP11X2, EEF1A1P39, CLEC12B, TRBJ1-1,
PRAC1, REXO1L2P, TCP11X1, ARHGAP36, COX5BP6, EIF4EP2, RP3-477O4.5, MKRN5P, DCLRE1A, LTA, CTD-2119L1.1, ABCC10, VDAC3, DTX2P1, RP11-313P13.4, SLC16A5, P2RX3, RP11-206P5.2, ACTRT3, INSYN1, N4BP2L2, BDNF, AP1G2, TXNDC16, CLDN12,
RNF170, OGT, LENG8, CNTNAP2, RP11-1212A22.1, PKD1P6, GSDME, MROH9, GLT6D1, CH17-472G23.4, CAMSAP3, RP11-320N7.1, MAN2C1, DNAJC19P6, RP3-354N19.3, TRANK1, OR52T1P, NT5C2, SNRPCP16, RP11-415D17.1, PMS2P7, RP11-178C3.1, CHAT, EEF1DP7, GEMIN8,
RP11-402L1.12, TIGD1, AC007326.1, RIMKLB, ABCB6, ANKRD53, GRAMD4P8, CCDC57, PPIAP20, NR6A1, SLC7A8, MTMR4, VMP1, RP11-958N24.1, TBC1D10C, PKD1P1, XXBAC-BPG32J3.20, RP11-419M24.4, DGKA, PCDH7, DAOA, KRT8P50, RP11-460N20.3, STAT2, ADAMTS10,
SLIT2, GOLGA8B, TCP11X3P, PPIAP9, TNFAIP2, ADAMTS13, CD164, RGL4, HERC2P2, ZNF14, HECW1, ZSWIM8, DHRS11, KRABD3, MATCAP1, SPEG, GIGYF1, TAF13P2, RP11-58A11.2, RP11-848G14.5, ZFR2, DNAH1, SUGP2, OBSCN, OTX2,
DLC1, CDC42, NTAN1P3, EPB41L4B, FGF17, TEK, COPB1, TSC2, AL355480.3, CACNA1B, CTA-444M12.3, RP11-440E5.1, SLC39A11, ERVW-1, EIF4E, TMCC1, TSPYL1, AKR1C1, TRPM3, EXOC3L2, CCNG1, CTTN, KRTAP2-2, L3MBTL1, RP11-1217F2.9,
INTS1, CORO1C, DMTF1, RP11-206L10.2, ARHGEF1, MZF1, PLEC, TTC23, POGZ, PARP6, AC005517.3, RGPD2, KDM2B, ENO1, LRATD2, SLC34A3, GOLGA8A, SALL2, HSD17B14, PAMR1, RSRP1, WASH5P, TSC1, PPP4R1L, CALM2,
CLEC16A, DNAJC10, ACTB, KMT2D, KLRB1, SERINC5, CC2D1A, NPIPA1, ARFGAP1, ZNF555, RPL21P41, GARNL3, SLC25A27, PLXNB2, AC006539.3, TUBGCP6, KCNIP4, PHC3, RP11-823P9.3, NR2C1, FAM157A, MROH1, EFNA5, NECAP1P2, RPS6KL1,
DUSP8P5, SZT2, SLC9D1, CXADR, TMEM41B, ALS2CL, SUN1, ZDHHC8BP, KRTAP5-1, RP11-320P11.1, AC008072.1, YWHAZ, EPHX3, DDX17, CNKSR1, C2CD5, RP4-612C19.2, AGO4, TARBP1, RPS12P31, CDS2, ADPRH, CTD-2318O12.1, UVSSA, IDUA,
HDAC6, GPC3, TMEM88, LTBP3, ALG9, SMG1, RP1-102G20.4, ACAP3, SLX4IP, TMSB4XP8, MRPL30P1, RP1-130L23.1, NUMA1, WDR27, RBBP4P1, FECH, SH3GL1P1, ZFC3H1, SYMPK, NRBP2, RP11-1415C14.3, ANKRD30BL, ZNF587, ODAD2P1, MTCO3P9,
UPK3B, ASIC3, ESYT3, MICAL3, ATP2B4, UBE2H, GAPDHP55, BBS1, MTMR2, DLG5, TMTC2, SLC2A11, CALR4P, RP11-118N24.2, RGPD8, ANAPC2, CPT1B, LMBR1L, CACNA1C, RP11-572P18.1, SLC9A3, ZFHX4, GOLPH3L, RP11-90P5.1, STAG3L3,
VPS9D1, NCOR2, WDR6, PLEKHG5, VN1R1, ANKRD10, ARHGEF10, XKR8, CTD-2015H6.2, MGRN1, CALCOCO1, YJEFN3, DRC4, RP11-452D2.2, CH17-431G21.1, OACYLP, SAR1A, BCAT1, NPIPB5, ZNF521, HSP90AB1, BMP4, CTD-2521M24.13, GRIPAP1, RP11-216M21.1
